Organism: Homo sapiens
Source: ChEA3 tissue library, liver
Content: genes co-expressed with the factor in samples of this tissue

Co-expressed genes (300):
CTD-2290P7.1, RP11-432B6.3, AC127070.1, UST, H4C2, H4C1, RP11-108O10.8, AC006116.13, H3C6, U91328.2, HSPE1P27, RP11-241J12.1, NHLRC4, GDI2P2, RP11-253M7.3, CCDC134, C19orf44, ENTR1P2, ABCB5, MRPL37P1, C12orf57, H2BC6, RP11-551L14.7, H2AC25, RP11-457K10.2,
PGAM1P11, DNAJB12, AC003002.4, RP11-616L12.4, IGLV3-4, RP5-1119A7.11, RP1-191J18.65, DDX6P2, ACSBG2, MPRIPP1, H4C9, SEPHS2P1, UBE2NP1, RP13-926M18.1, RP1-261G23.4, RANBP1, PHB2, RP3-477O4.5, NDUFAF4P4, ZKSCAN7P1, AC004386.4, NUTM2HP, SAMD13, DBP, ADCY9,
WDR74, PFAS, SKA2P1, RPL7AP65, ALOX12P1, CFAP276, RP5-874C20.8, TP53TG5, RP11-181C21.4, H3C8, TRAV38-1, PNLIP, H4C11, RP11-540D14.8, RBM14-RBM4, C10orf62, TMEM151B, H4C5, NOP58, FAM86GP, NACAP2, H2BC26, ARPC3P2, AL590762.11, HSPE1P8,
RTL1, RP11-318C24.1, FSCN1P1, RACK1, RP11-611L7.2, UBAP2, BLTP3A, CTD-2515H24.1, RPL3, POLR1A, FOXK1, H3C11, DNM1P47, RPS7P12, RP11-392P7.1, H2BC8, OTUD4P1, RP11-701H24.9, FAM20B, SOCS5P4, LDHAL6FP, H4C16, SNHG32, PNPT1P1, CLC,
AREL1, IFT80, RP11-438J1.1, SLC9B1, RP11-529H22.1, BNIP3P16, RP11-225N10.3, BUB1, TMEM107, PLAG1, CLEC6A, RMND5B, AURKB, GUSBP9, H2BC15, RPL34P6, SKIC3, H2BC18, RBM15B, ZZEF1, FERRY3, ZSCAN20, SOCS7, RPL17, AD000671.6,
EIF4A2, GNAT2, ATRIP, CTD-2514C3.1, H2AC8, FASTKD4, ACACA, PRDM11, TRRAP, SNHG33, RP11-1212A22.7, AC007899.3, NF2, ZFYVE26, HNRNPKP1, H2BC7, C2CD4B, TRO, WRAP53, UBE4B, MAGED4, CCAR1, CSKMT, COG8, RP11-805F19.4,
SDR42E2, IP6K1, EIF4A1, ASXL2, H4C3, EVI5L, RP11-501C14.7, FAM74A3, ZNF77, HNRNPA1P13, HERC2, NOP56, SH3BP5L, GNL3, URB2, TSNAX-DISC1, KLHL11, AMBRA1, RP4-714D9.4, METTL16, SERBP1P5, RPTOR, AL021546.6, GHSR, RPS2P45,
ZNF79, H2BC10, DKC1, ARL13A, CAMSAP1, PFN4, DNAJC13, SBF1, TRIM41, GNA12, DNAJB8, SETP5, RP11-104G3.7, COX11P1, RP11-10L12.2, ZNF628, WDCP, SCAND3, GNAT1, OLIG1, ARHGAP44, ZC3H4, AKAP3, ZNF142, CASTOR2,
VIRMA, RPL32, GOLGA3, BTBD7, ANAPC1, SACK1A, TAF1D, DHFRP1, SMCR8, CBX6, RPL4, RNASEH1, QRICH1, ANKRD13C, LNP1, DCDC2B, MARS2, RP11-289I10.2, KDM5A, SART3, GRM3, BRWD3, CAD, RP11-767L7.1, RP4-560B9.6,
RPL23AP94, UBTFL11, ZNF132, UNKL, RP11-641C17.4, DDX39B, ACTRT3, AGAP1, KATNIP, NPM1P14, CHD8, NSD1, RAD51AP1, BTBD8, RP11-479I16.2, GATAD2A, TATDN2P2, TAFA2, MAP6D1, DHH, RP11-545A16.3, RP11-173A8.2, NUDT4B, NUDT4P2, SRMP2,
CTD-2319I12.10, ZNF398, GAS2L1P1, AMY2A, MSANTD4, PSMD10P1, SETP14, LYPLA2P2, B3GAT3P1, H4C8, FEM1A, RPL14P1, FSD2, RP11-345I18.4, CD46P1, CTD-2207O23.12, ZNF777, UBN1, RP11-831H9.11, BCL2L2, ACAD9, RP11-1012A1.4, PCNX2, H2AC12, FBXL17,
H1-8, KPNB1, RP11-778J16.2, CCDC71, PMS2P2, HMGB1P41, MFHAS1, KBTBD6, CYP51A1P1, RPS8, RP11-255B23.1, PTGES3P3, EIF3B, CTD-2006C1.13, ERC1, ZNF805, H3C1, MARK2P8, NXPE1, DNAJC5, RP1-136J15.5, DCLRE1C, SBNO1, RP11-91K8.2, H3C15

Transcription factor: ZNF324B (zinc finger protein 324B)
